GO term: serotonin-activated cation-selective channel complex
Species: Homo sapiens
Database: Gene Ontology annotations
Description: A protein complex which is capable of serotonin-activated cation-selective channel activity. Mainly found in pre- and postsynaptic membranes of the brain and gastrointestinal tract. Depending on its location it transports Ca2+, Mg2+, Na+ or K+. It is always a pentamer, containing at least the 5HT3A subunit forming 5HT3A homopentamers or 5HT3A/B heteropentamers. In human, 5HT3A/C, A/D and A/E heteropentamers also exist.
Identifier: GO:1904602
Synonyms: 5-HT-3 receptor complex; 5-HT3 receptor complex; 5-hydroxytryptamine receptor 3 complex; 5HT3 receptor complex
Parent terms: is a cation channel complex; is a serotonin receptor complex; is a neurotransmitter receptor complex
Aspect: cellular component
Evidence codes: IBA biological aspect of ancestor; IDA direct assay; IEA electronic annotation; IGI genetic interaction; IPI physical interaction

Genes annotated directly (5):
- HTR3A (5-hydroxytryptamine receptor 3A): part of, IPI PMID:16116092; IPI PMID:17392525; IDA PMID:9950429; IBA; 1 more
- HTR3B (5-hydroxytryptamine receptor 3B): part of, IPI PMID:16116092; IGI with HTR3A PMID:9950429; IBA; IEA
- HTR3C (5-hydroxytryptamine receptor 3C): part of, IPI PMID:17392525; IBA; IEA
- HTR3D (5-hydroxytryptamine receptor 3D): part of, IPI PMID:17392525; IBA; IEA
- HTR3E (5-hydroxytryptamine receptor 3E): part of, IPI PMID:17392525; IBA; IEA
